Organism: Aspergillus nidulans FGSC A4
Source: Gene Ontology annotations
Aspect: cellular component
Evidence codes: IBA biological aspect of ancestor; IEA electronic annotation

Genes annotated directly (3):
- alpA (protein alpA): located in, IEA
- ANIA_02511 (spindle checkpoint protein MAD2): is active in, IEA
- ANIA_06187 (uncharacterized protein): is active in, IBA

Further genes annotated to more specific terms (2):
- ANIA_03710 (DASH complex subunit DAM1)
- klpA

GO term: mitotic spindle microtubule
Any microtubule that is part of a mitotic spindle; anchored at one spindle pole.
Identifier: GO:1990498
Parent terms: is a spindle microtubule; part of mitotic spindle
Child terms with annotated genes: mitotic spindle polar microtubule (2)
